Organism: Mus musculus
Source: MSigDB 2026.2.Mm, GO biological process

Members (5):
- Fyn (Fyn proto-oncogene, Src family tyrosine kinase)
- Gria2 (glutamate receptor, ionotropic, AMPA2 (alpha 2))
- Agap2 (ArfGAP with GTPase domain, ankyrin repeat and PH domain 2)
- Grin3b (glutamate receptor, ionotropic, NMDA3B)
- Grin1 (glutamate receptor, ionotropic, NMDA1 (zeta 1))

Set: GOBP_RESPONSE_TO_GLYCINE
response to glycine
Exact source: GO:1905429
